Organism: Homo sapiens
Source: Probes & Drugs

Targets (6):
- ADRA2B (adrenoceptor alpha 2B): biochemical pActivity 4.85
- KCNH2 (potassium voltage-gated channel subfamily H member 2): biochemical pActivity 5.05
- SCN5A (sodium voltage-gated channel alpha subunit 5): cellular pActivity 4.64
- OPRK1 (opioid receptor kappa 1): biochemical pActivity 5.09
- ADRA2C (adrenoceptor alpha 2C): biochemical pActivity 5.85
- DRD3 (dopamine receptor D3): biochemical pActivity 5.25

Compound: AJMALINE
